Organism: Homo sapiens
Source: Harmonizome dataset Pathway Commons Protein-Protein Interactions
Set type: interacting protein
Association: protein-protein associations from low-throughput or high-throughput protein-protein interaction data
Measurement: association by data aggregation

Genes (1028):
AAK1, AAMP, AARS2, AASS, ABCB7, ACACA, ACACB, ACAD9, ACADVL, ACAT1, ACIN1, ACOT9, ACTA2, ACTB, ACTBL2, ACTG2, ADNP, ADRB2, AFG3L2, AGK, AGL, AGO1, AGO2, AGO3, AGPS,
AHCY, AHSA1, AIFM1, AKAP8, AKAP8L, ALB, ALDH18A1, ALDH1B1, ALDH1L2, ALDH2, ALDH3A2, ALYREF, AMPD1, ANK2, ANKFY1, ANXA2, AP1B1, AP2A1, AP2A2, AP2B1, AP2M1, AP2S1, APOBEC3B, ARAP1, ARG1,
ATAD2, ATAD3A, ATAD3B, ATG16L1, ATG2B, ATG3, ATG4A, ATG4B, ATG7, ATP1A1, ATP2A3, ATP5F1A, ATP5F1B, ATP5F1C, ATP5MG, ATP5PB, ATP5PD, ATP6V1G2, ATXN2L, AZGP1, BAG2, BAG4, BAZ1B, BCL2L2-PABPN1, BCLAF1,
BDH1, BEND5, BMP2K, BUB3, C18orf32, C1QBP, CAD, CALM1, CALR, CALU, CANX, CAPZA1, CAPZB, CARM1, CBL, CCT2, CCT3, CCT4, CCT5, CCT6A, CCT7, CCT8, CDC37, CDC42, CDC5L,
CDCA4, CDSN, CEBPZ, CFL1, CHCHD1, CHTOP, CHUK, CIZ1, CKAP4, CKB, CLINT1, CLPB, CLPX, CLTC, CLTCL1, COBLL1, COPB1, COQ8A, COX4I1, COXFA4, CPSF6, CPT1A, CPT2, CRK, CSK,
CSNK2A1, CSNK2A2, CSTA, CSTB, CTPS1, CTSA, CUL3, CYP2C8, DAP3, DARS1, DAZAP1, DBT, DCD, DDX1, DDX17, DDX20, DDX21, DDX24, DDX27, DDX28, DDX3X, DDX5, DDX6, DENND3, DGAT2L7P,
DHX15, DHX30, DHX36, DHX8, DHX9, DICER1, DKC1, DLAT, DLD, DLST, DNAJA1, DNAJA2, DNAJA3, DNAJB11, DNAJB2, DNAJB6, DNAJC10, DNAJC7, DNTTIP2, DOCK7, DOK1, DOK7, DPF2, DSC1, DSG1,
DSG4, DSP, DUT, DYNC1H1, DYNC1LI1, DYNC2H1, EBNA1BP2, ECH1, ECI1, EEF1A1, EEF1A1P5, EEF1A2, EEF1B2, EEF1G, EEF2, EFTUD2, EIF2AK2, EIF4A1, EIF5A, EIF5A2, ELAVL1, ENO1, ENO2, EPRS1, EPS15,
ERAL1, ERH, ERLIN2, ETFA, ETV5, EWSR1, EXOSC2, EXOSC3, F8, FARS2, FASN, FASTKD1, FASTKD2, FAU, FCHO2, FLAD1, FLG2, FLNC, FOXK1, FOXK2, FTO, FTSJ3, FUS, FYCO1, G3BP1,
G3BP2, GABARAP, GABARAPL2, GADD45GIP1, GAPDH, GARS1, GART, GCFC2, GCN1, GEMIN2, GEMIN4, GFAP, GLDC, GLUD1, GM2A, GMDS, GMPS, GPC6, GPI, GRB2, GRPEL1, GRSF1, GRWD1, GSTP1, GTF3C3,
GTPBP10, GTPBP4, GUCY2F, H1-1, H1-10, H1-2, H1-4, H1-6, H2AC12, H2AC13, H2AC14, H2AC19, H2AC20, H2AC25, H2AC4, H2AC6, H2AC7, H2AJ, H2BC11, H2BC12, H2BC12L, H2BC13, H2BC14, H2BC15, H2BC17,
H2BC18, H2BC21, H2BC26, H2BC3, H2BC5, H2BC7, H2BC9, H3-3A, H3-4, H3C15, H3C2, H4C6, HACD3, HADHA, HADHB, HARS2, HCFC1, HCFC2, HDAC11, HDHD5, HEATR1, HHIP, HJURP, HK1, HLCS,
HNRNPA0, HNRNPA1, HNRNPA2B1, HNRNPA3, HNRNPAB, HNRNPC, HNRNPCL1, HNRNPD, HNRNPDL, HNRNPF, HNRNPH1, HNRNPH2, HNRNPH3, HNRNPK, HNRNPL, HNRNPM, HNRNPR, HNRNPU, HNRNPUL1, HNRNPUL2, HSD17B10, HSD17B12, HSP90AA1, HSP90AA2P, HSP90AB1,
HSP90AB2P, HSP90B1, HSPA1B, HSPA1L, HSPA2, HSPA4, HSPA4L, HSPA5, HSPA6, HSPA7, HSPA8, HSPA9, HSPB1, HSPD1, HSPE1, HSPH1, HUWE1, HYOU1, IFIT1, IFIT1B, IFIT2, IFIT3, IGF2BP1, IGF2BP2, IGF2BP3,
IK, IKBKB, IKBKG, IKZF1, ILF2, ILF3, IMMT, IMPDH2, INPPL1, IPO5, IQCB1, IQGAP1, IQGAP2, IQSEC1, IRGQ, IRS4, ISCA1, JUN, JUP, KARS1, KDM1A, KEAP1, KHDRBS1, KHNYN, KHSRP,
KLHL12, KPNA2, KPNB1, KRT1, KRT10, KRT13, KRT14, KRT16, KRT2, KRT24, KRT27, KRT3, KRT31, KRT32, KRT33A, KRT33B, KRT35, KRT36, KRT5, KRT6A, KRT6B, KRT6C, KRT71, KRT75, KRT76,
KRT77, KRT78, KRT80, KRT81, KRT82, KRT85, KRT9, KYAT3, LANCL1, LARP1, LDHA, LDHB, LETM1, LGALS3BP, LIN7A, LONP1, LRPPRC, LRRC15, LRRC47, LSM12, LTV1, LUC7L2, LYAR, MAIP1, MALSU1,
MAP1A, MAP1B, MAP1LC3A, MAP1S, MAP4, MAP7, MAP7D1, MARS1, MAT2A, MATR3, MAX, MCAT, MCCC1, MCM3, MCM5, MCU, MDH2, MDM2, MDN1, ME2, METTL17, MIF, MKI67, MLF2, MMAB,
MMUT, MOV10, MPP2, MRM1, MRM3, MRPL1, MRPL10, MRPL11, MRPL12, MRPL13, MRPL14, MRPL15, MRPL16, MRPL17, MRPL18, MRPL19, MRPL2, MRPL20, MRPL21, MRPL22, MRPL24, MRPL27, MRPL28, MRPL3, MRPL32,
MRPL37, MRPL39, MRPL4, MRPL40, MRPL41, MRPL43, MRPL44, MRPL46, MRPL47, MRPL48, MRPL49, MRPL50, MRPL51, MRPL54, MRPL55, MRPL58, MRPL9, MRPS10, MRPS11, MRPS14, MRPS15, MRPS16, MRPS17, MRPS18A, MRPS18B,
MRPS2, MRPS21, MRPS22, MRPS23, MRPS24, MRPS25, MRPS26, MRPS27, MRPS28, MRPS30, MRPS31, MRPS34, MRPS35, MRPS5, MRPS6, MRPS7, MRPS9, MRRF, MSH6, MTAP, MTG1, MTHFD1, MTHFD1L, MTIF2, MTPAP,
MTPN, MTRES1, MTREX, MYBBP1A, MYC, MYCBP2, MYL6, MYO1B, MYO1D, NAP1L1, NAP1L4, NBR1, NCBP1, NCOA5, NDUFA10, NDUFA13, NDUFA9, NDUFAF3, NDUFS1, NDUFS2, NDUFS3, NDUFS8, NDUFV1, NECAP2, NEDD4,
NEDD8, NEK1, NEK9, NFKB1, NGRN, NIPSNAP1, NIPSNAP2, NME1, NME2, NME4, NOA1, NOC3L, NOM1, NONO, NOP2, NOP56, NPM1, NSMAF, NSUN4, NUCLEOLIN, NUDT1, NUDT21, NUFIP2, NUP133, NUP153,
NUP210, NUP214, NUP85, NUP88, NUP93, NUP98, NYNRIN, OAT, OBI1, OGT, OXA1L, P4HB, PABPC1, PABPC4, PABPN1, PACS1, PAICS, PAIP2, PARS2, PAXBP1, PC, PCCA, PCCB, PCMT1, PCNA,
PDCD11, PDCD6, PDCD6IP, PDIA3, PDIA6, PDK3, PDXK, PEBP1, PEF1, PES1, PFN1, PFN2, PGAM5, PHB1, PHB2, PHGDH, PHIP, PIK3R1, PIK3R2, PKM, PKP1, PLOD1, PLOD3, PLRG1, PML,
PMPCA, PMPCB, PNN, PNPT1, POFUT2, POLDIP2, POLR2A, POLR2B, POLR2E, POLRMT, POTEE, POTEF, PPA1, PPAN, PPIA, PPP1CC, PPP2CA, PPP2CB, PPP2R1A, PPP2R1B, PPP2R2B, PPP3CB, PPP4C, PPP6R1, PPP6R3,
PRDX1, PRDX2, PRDX3, PRDX4, PRDX5, PRDX6, PRKAR2A, PRKCI, PRKDC, PRKN, PRMT1, PRORP, PRPF19, PRPF38B, PRPF39, PRPF40A, PRPF6, PRPH, PRSS1, PSD4, PSMB5, PSPC1, PTBP1, PTCD1, PTCD3,
PTK2B, PUF60, PURA, PUS1, PUSL1, PWP1, PYCR2, PYGL, R3HCC1, RAB11FIP5, RAE1, RAN, RANBP2, RANBP6, RARS2, RASSF1, RASSF5, RB1, RBBP4, RBBP6, RBFA, RBM12B, RBM12B-AS1, RBM14, RBM15,
RBM15B, RBM22, RBM25, RBM28, RBM3, RBM34, RBM39, RBM4B, RBM7, RBMX, RBMXL1, RBMXL2, RCBTB1, RCC1L, RCC2, RCN1, RCN2, RCOR2, RECQL4, RFC1, RFC2, RFC4, RIF1, RILPL1, RNPS1,
RO60, RPL10, RPL10A, RPL10L, RPL11, RPL12, RPL13, RPL13A, RPL13AP3, RPL14, RPL15, RPL17, RPL18, RPL18A, RPL19, RPL21, RPL22, RPL23, RPL23A, RPL24, RPL26, RPL26L1, RPL27, RPL27A, RPL28,
RPL3, RPL30, RPL31, RPL32, RPL34, RPL35, RPL35A, RPL36, RPL36A, RPL36AL, RPL37A, RPL38, RPL4, RPL5, RPL6, RPL7, RPL7A, RPL8, RPLP0, RPLP1, RPLP2, RPS10, RPS11, RPS12, RPS13,
RPS14, RPS15A, RPS16, RPS17, RPS18, RPS19, RPS2, RPS20, RPS23, RPS24, RPS25, RPS26, RPS27, RPS27L, RPS3, RPS3A, RPS4X, RPS5, RPS6, RPS7, RPS8, RPS9, RPSA, RPTN, RPUSD3,
RPUSD4, RRP1, RRP12, RSL1D1, RTCB, RTRAF, RUNX1, RUVBL1, RUVBL2, S100A7, S100A8, S100A9, SAFB, SAFB2, SAMHD1, SARS2, SDHA, SEC16A, SEC23A, SEC23B, SEC24B, SEC24C, SEC61A1, SERBP1, SERPINB3,
SERPINH1, SERTAD4, SET, SF3A1, SF3B2, SF3B3, SF3B4, SFPQ, SFXN1, SGO2, SHC1, SHMT2, SIK2, SKA1, SKA2, SKA3, SLC25A1, SLC25A10, SLC25A11, SLC25A12, SLC25A13, SLC25A18, SLC25A3, SLC25A4, SLC25A42,
SLC25A5, SLC25A6, SLIRP, SMARCA4, SMARCB1, SMARCC1, SMARCC2, SMC1A, SMC3, SMC4, SMN2, SNRNP200, SNRNP27, SNRNP70, SNRPA, SNRPA1, SNRPB, SNRPB2, SNRPC, SNRPD1, SNRPD2, SNRPD3, SNRPE, SNRPF, SNRPG,
SNW1, SON, SPIRE1, SPTA1, SPTAN1, SPTBN1, SPTBN2, SQSTM1, SRP9, SRPX, SRRM2, SRRT, SRSF1, SRSF10, SRSF11, SRSF2, SRSF3, SRSF4, SRSF5, SRSF6, SRSF7, SRSF9, SSB, SSBP1, SSR4,
STAG1, STAU1, STBD1, STIP1, STK3, STK4, STOML2, STON2, STRAP, STRBP, SUCLA2, SUGP2, SUGT1, SUMO1, SUPV3L1, SYNCRIP, SYNE2, TAF1, TAF15, TARDBP, TARS2, TBC1D2B, TCP1, TECR, TEFM,
TERF1, TERF2, TFAM, TFB1M, TFG, TFIP11, TGM1, TGM3, THNSL1, THOC6, THRAP3, TIA1, TIAL1, TIMM21, TIMM50, TMC1, TMEM160, TMLHE, TMPO, TNRC6B, TOE1, TOP1, TPR, TRA2A, TRAF2,
TRAP1, TRIM21, TRIM28, TRIM41, TRIM45, TRMT10C, TRUB2, TSLIG3A, TSR2, TTBK2, TTC27, TTF2, TUBA1A, TUBA1B, TUBA1C, TUBA3C, TUBA4A, TUBB, TUBB1, TUBB2A, TUBB4B, TUFM, TUT4, TWNK, TXN,
U2AF1, U2AF2, UBA5, UBA52, UBASH3B, UBC, UBE2L3, UBR5, UNC80, UNG, UQCRC1, UQCRC2, UQCRFS1, USP9X, UTP14A, UTP18, UTP4, UTP6, VARS2, VDAC1, VDAC3, VIM, VSIG8, WBP2, WDR33,
WDR36, WDR5, WDR62, WDR74, WDR77, WNK1, WNK2, WNK3, WRNIP1, XAB2, XRCC5, XRCC6, XRN2, YAE1, YARS2, YBX1, YBX2, YBX3, YLPM1, YME1L1, YWHAE, YWHAZ, ZC3HAV1, ZCCHC8, ZFR,
ZMYM2, ZNF326, ZNF638

Gene list: MCCC2
methylcrotonoyl-CoA carboxylase 2 (beta). This gene encodes the small subunit of 3-methylcrotonyl-CoA carboxylase. This enzyme functions as a heterodimer and catalyzes the carboxylation of 3-methylcrotonyl-CoA to form 3-methylglutaconyl-CoA. Mutations in this gene are associated with 3-Methylcrotonylglycinuria, an autosomal recessive disorder of leucine catabolism. [provided by RefSeq, Jul 2008] (NCBI Entrez Gene Database, 64087)
Link: http://www.ncbi.nlm.nih.gov/gene/64087
